Organism: Drosophila melanogaster
Source: Alliance of Genome Resources disease annotations
Evidence codes: IEA electronic annotation

Associated genes (21):
- Spn28Db (Serpin 28Db): implicated via orthology, IEA based on AGT (Hsa)
- Cyp9b1 (Cytochrome P450 9b1): marker via orthology, IEA based on Tbxas1 (Rno)
- Spn28F (Serpin 28F): implicated via orthology, IEA based on AGT (Hsa)
- Cyp9f3 (Cytochrome P450 9f3): marker via orthology, IEA based on Tbxas1 (Rno)
- Cyp9f2 (Cytochrome P450 9f2): marker via orthology, IEA based on Tbxas1 (Rno)
- Spn38F (Serpin 38F): implicated via orthology, IEA based on AGT (Hsa)
- Spn47C (Serpin 47C): implicated via orthology, IEA based on AGT (Hsa)
- Spn28B (Serpin 28B): implicated via orthology, IEA based on AGT (Hsa)
- Spn88Eb (Serpin 88Eb): implicated via orthology, IEA based on AGT (Hsa)
- Spn55B (Serpin 55B): implicated via orthology, IEA based on AGT (Hsa)
- Spn43Aa (Serpin 43Aa): implicated via orthology, IEA based on AGT (Hsa)
- nec (necrotic): implicated via orthology, IEA based on AGT (Hsa)
- Cyp9h1 (Cytochrome P450 9h1): marker via orthology, IEA based on Tbxas1 (Rno)
- Cyp9c1 (Cytochrome P450 9c1): marker via orthology, IEA based on Tbxas1 (Rno)
- Spn88Ea (Serpin 88Ea): implicated via orthology, IEA based on AGT (Hsa)
- Spn42Dd (Serpin 42Dd): implicated via orthology, IEA based on AGT (Hsa)
- Cyp9b2 (Cytochrome P450 9b2): marker via orthology, IEA based on Tbxas1 (Rno)
- Spn31A (Serpin 31A): implicated via orthology, IEA based on AGT (Hsa)
- Spn53F (Serpin 53F): implicated via orthology, IEA based on AGT (Hsa)
- Spn28Da (Serpin 28Da): implicated via orthology, IEA based on AGT (Hsa)
- Spn27A (Serpin 27A): implicated via orthology, IEA based on AGT (Hsa)

Further genes annotated to more specific terms (2):
- dpp (decapentaplegic)
- Timp (Tissue inhibitor of metalloproteases)

Disease: hydronephrosis
An urinary system disease that is characterized by swelling of one or both kidneys due to incomplete voiding of urine.
Identifier: DOID:11111
Synonyms: hydronephroses
Parent terms: is a urinary tract obstruction; is a kidney disease
Child terms with annotated genes: congenital anomalies of the kidney and urinary tract 2 (2)
